Gene set: Acanthosis Nigricans
Species: Homo sapiens
Database: Harmonizome dataset DisGeNET Gene-Disease Associations
Description: OMIM mapping confirmed by DO. [SN]. (Human Disease Ontology, DOID_3138)
Link: https://www.disgenet.org/browser/0/1/0/C0000889
Set type: disease
Association: gene-disease associations curated from genetic association studies
Measurement: genetic association by data aggregation from genome-wide association and other genetic association studies

Genes (64):
AGPAT2, AHSA1, AIMP2, AIP, AKT2, ALMS1, BSCL2, CAV1, CAVIN1, CIDEC, CLDN1, CRK, CRP, CUL4B, CXCL8, CYP19A1, ELOVL1, ERF, ESR1, FGFR1, FGFR2, FGFR3, FOS, GPR101, GRAP2,
GZMB, HRAS, IGF1R, IL6, INS, INSR, JUP, KDR, KRT18, LEP, LIPE, LMNA, MAPK1, MAPK14, MC4R, NSMCE2, NTRK1, PCNA, PCSK1, PEX1, PEX6, PLIN1, PNPLA2, POLDIP2, POLR3A,
POMC, PPARG, PRMT7, PSMB4, PSMB9, RNF19A, SERPINE1, SERPINF1, SPINK5, TBC1D4, TGFA, TNF, XRCC4, ZMPSTE24
